Organism: Mus musculus
Source: miEAA, miRTarBase mature

microRNAs (14):
mmu-miR-10a-5p, mmu-miR-10b-5p, mmu-miR-1264-3p, mmu-miR-1941-3p, mmu-miR-1946a, mmu-miR-339-5p, mmu-miR-431-5p, mmu-miR-432, mmu-miR-450b-3p, mmu-miR-470-5p, mmu-miR-546, mmu-miR-669e-5p, mmu-miR-706, mmu-miR-7b-5p

microRNA set: Zbtb44
